Cell type: Sinusoidal endothelial cell, Fetal liver
Species: Mus musculus
Database: CellMarker 2.0
Cell Ontology: CL:1000398
Papers: Comparative analysis of cell lineage differentiation during hepatogenesis in humans and mice at the single-cell transcriptome level. Cell research 2020 (PMID 32690901)
Tissue: Fetal liver
Condition: normal

Marker genes (1):
- Lyve1 (lymphatic vessel endothelial hyaluronan receptor 1): experiment (PMID 32690901)
